RNA polymerase II transcription initiation surveillance
Xenopus laevis, Gene Ontology annotations

A process that promotes premature RNA polymerase II transcription termination of transcripts that are unfavorably configured for transcriptional elongation by releasing RNA polymerase II from bound DNA or promoting RNA polymerase II degradation.

Identifier: GO:0160240
Parent terms: is a nuclear RNA surveillance; part of transcription initiation at RNA polymerase II promoter
Aspect: biological process
Evidence codes: IEA electronic annotation; ISS sequence or structural similarity

Genes annotated directly (5):
- ints12.L (integrator complex subunit 12 L homeolog): acts upstream of or within, IEA
- ints13.S (integrator complex subunit 13 S homeolog): acts upstream of or within, ISS
- ints4.L (integrator complex subunit 4 L homeolog): acts upstream of or within, ISS
- ints6l.L (integrator complex subunit 6 like L homeolog): acts upstream of or within, IEA
- ints8.S (integrator complex subunit 8 S homeolog): acts upstream of or within, ISS

Genes annotated directly: acts upstream of or within, ISS; IEA (4):
ints9.S, ints6.S, ints12.S, ints6.L
